Organism: Pseudomonas aeruginosa PAO1
Source: Gene Ontology annotations
Aspect: molecular function
Evidence codes: IBA biological aspect of ancestor; IEA electronic annotation

Genes annotated directly (1):
- gshB: enables, IEA; IBA

GO term: glutathione synthase activity
Catalysis of the reaction: L-gamma-glutamyl-L-cysteine + ATP + glycine = ADP + glutathione + 2 H+ + phosphate.
Identifier: GO:0004363
Parent terms: is a acid-amino acid ligase activity; is a non-ribosomal peptide synthetase activity
